Disease: congenital muscular dystrophy-dystroglycanopathy type A8
Species: Rattus norvegicus
Database: Alliance of Genome Resources disease annotations
Description: A congenital muscular dystrophy-dystroglycanopathy type A that has material basis in homozygous or compound heterozygous mutation in POMGNT2 on 3p22.1.
Identifier: DOID:0111231
Synonyms: Congenital muscular dystrophy-dystroglycanopathy with brain and eye anomalies, type A8; MDDGA8; Muscular Dystrophy-Dystroglycanopathy (congenital with brain and eye anomalies), Type A, 8; WALKER-WARBURG SYNDROME, GTDC2-RELATED; Walker-Warburg syndrome or muscle-eye-brain disease GTDC2-related
Parent terms: is a congenital muscular dystrophy-dystroglycanopathy type A
Evidence codes: IEA electronic annotation

Associated genes (1):
- Pomgnt2 (protein O-linked mannose N-acetylglucosaminyltransferase 2 (beta 1,4-)): implicated via orthology, IEA based on POMGNT2 (Hsa)
